Organism: Homo sapiens
Source: miEAA, miRPathDB GO Biological process mature

microRNAs (2):
- hsa-miR-744-5p
- hsa-miR-3146

microRNA set: mitochondrial ATP synthesis coupled proton transport
